Knee osteoarthritis
Homo sapiens, Human Phenotype Ontology gene annotations

Identifier: HP:0005086
Parent terms: is a Osteoarthritis; is a Abnormal knee morphology

Genes with this phenotype in their diseases (19):
- LRRC7 (leucine rich repeat containing 7): autosomal dominant intellectual developmental disorder 77 (OMIM:621415, 1/1)
- ANKRD55 (ankyrin repeat domain 55): Rheumatoid factor-negative polyarticular juvenile idiopathic arthritis (ORPHA:85408, frequent); Oligoarticular juvenile idiopathic arthritis (ORPHA:85410, frequent)
- PRG4 (proteoglycan 4): Camptodactyly-arthropathy-coxa-vara-pericarditis syndrome (ORPHA:2848, very frequent)
- PFN1 (profilin 1): Paget disease of bone 7 (OMIM:621600, 3/3)
- IL2RA (interleukin 2 receptor subunit alpha): Rheumatoid factor-negative polyarticular juvenile idiopathic arthritis (ORPHA:85408, frequent); Oligoarticular juvenile idiopathic arthritis (ORPHA:85410, frequent)
- IL2RB (interleukin 2 receptor subunit beta): Rheumatoid factor-negative polyarticular juvenile idiopathic arthritis (ORPHA:85408, frequent); Oligoarticular juvenile idiopathic arthritis (ORPHA:85410, frequent)
- CD247 (CD247 molecule): Rheumatoid factor-negative polyarticular juvenile idiopathic arthritis (ORPHA:85408, frequent); Oligoarticular juvenile idiopathic arthritis (ORPHA:85410, frequent)
- PTPN22 (protein tyrosine phosphatase non-receptor type 22): Rheumatoid factor-negative polyarticular juvenile idiopathic arthritis (ORPHA:85408, frequent); Oligoarticular juvenile idiopathic arthritis (ORPHA:85410, frequent)
- COL11A1 (collagen type XI alpha 1 chain): Marshall syndrome (OMIM:154780)
- COL9A2 (collagen type IX alpha 2 chain): epiphyseal dysplasia, multiple, 2 (OMIM:600204)
- MMP13 (matrix metallopeptidase 13): Spondyloepimetaphyseal dysplasia, Missouri type (ORPHA:93356, frequent)
- TRAPPC2 (trafficking protein particle complex subunit 2): Spondyloepiphyseal dysplasia tarda (ORPHA:93284, frequent)
- MIR140 (microRNA 140): spondyloepiphyseal dysplasia, nishimura type (OMIM:618618, 1/1)
- COL2A1 (collagen type II alpha 1 chain): mild spondyloepiphyseal dysplasia due to COL2A1 mutation with early-onset osteoarthritis (OMIM:604864, 10/10)
- PTPN2 (protein tyrosine phosphatase non-receptor type 2): Rheumatoid factor-negative polyarticular juvenile idiopathic arthritis (ORPHA:85408, frequent); Oligoarticular juvenile idiopathic arthritis (ORPHA:85410, frequent)
- MAN2B2 (mannosidase alpha class 2B member 2): Congenital disorder of glycosylation, type 1EE (OMIM:621140, 1/1)
- SMAD3 (SMAD family member 3): Aneurysm-osteoarthritis syndrome (ORPHA:284984, frequent); aneurysm-osteoarthritis syndrome (OMIM:613795, 13/26)
- STAT4 (signal transducer and activator of transcription 4): Rheumatoid factor-negative polyarticular juvenile idiopathic arthritis (ORPHA:85408, frequent); Oligoarticular juvenile idiopathic arthritis (ORPHA:85410, frequent)
- SMAD2 (SMAD family member 2): Loeys-Dietz syndrome 6 (OMIM:619656, 1/2)
